GO term: DNA-binding transcription factor binding
Species: Caenorhabditis elegans
Database: Gene Ontology annotations
Description: Binding to a DNA-binding transcription factor, a protein that interacts with a specific DNA sequence (sometimes referred to as a motif) within the regulatory region of a gene to modulate transcription.
Identifier: GO:0140297
Parent terms: is a transcription factor binding
Child terms with annotated genes: cAMP response element binding protein binding (1); bHLH transcription factor binding (2); RNA polymerase II-specific DNA-binding transcription factor binding (58)
Aspect: molecular function
Evidence codes: IBA biological aspect of ancestor; IEA electronic annotation; IPI physical interaction

Genes annotated directly (26):
- zfh-2 (Zinc Finger and Homeobox;Zinc finger homeobox protein 4;Zinc finger protein): enables, IPI with daf-16 PMID:41381452
- prmt-5 (Protein arginine N-methyltransferase 5): enables, IPI with cbp-1 PMID:19521535
- zip-11 (Transcription factor zip-11): enables, IPI with cebp-2 PMID:34804026
- daf-16 (Forkhead box protein O): enables, IPI with hlh-13 PMID:19103192
- par-1 (Serine/threonine-protein kinase par-1): enables, IPI with daf-16 PMID:41381452
- hlh-13 (Helix-loop-helix protein 13): enables, IPI with daf-16 PMID:19103192
- ham-3 (SWI/SNF chromatin-remodeling accessory subunit 1): enables, IPI with blmp-1 PMID:32417234
- hcf-1 (Host cell factor homolog hcf-1): enables, IPI with UniProtKB:O43889 PMID:11711630
- gmn-1 (Geminin homolog): enables, IPI with nob-1 PMID:15811859; IPI with ceh-32 PMID:15811859
- ctbp-1 (C-terminal-binding protein 1): enables, IBA
- ets-4 (Transcription factor ets-4): enables, IPI with cebp-1 PMID:26484536
- ref-2 (Zinc finger transcription factor ref-2): enables, IEA
- cebp-1 (CCAAT/enhancer-binding protein homolog 1): enables, IPI with ets-4 PMID:26484536
- mab-10 (NAB transcription cofactor mab-10): enables, IPI with lin-29 PMID:21862562
- nhr-49 (NR LBD domain-containing protein;Nuclear hormone receptor family member nhr-49): enables, IPI with nhr-66 PMID:22511885
- sel-8 (Protein lag-3): enables, IPI with lag-1 PMID:16530045; IPI with lag-1 PMID:18381292
- ldb-1 (LIM domain-binding protein 1;LIM interaction domain-containing protein): enables, IPI with blmp-1 PMID:32417234
- bar-1 (Beta-catenin/armadillo-related protein 1): enables, IPI with pop-1 PMID:11560894
- ftt-2 (14-3-3 domain-containing protein;14-3-3-like protein 2): enables, IPI with daf-16 PMID:17098225
- ima-3 (Importin subunit alpha-3): enables, IPI with cebp-1 PMID:31417366
- lin-12 (lin-12/Notch intracellular domain): enables, IPI with lag-1 PMID:18381292
- cog-1 (Homeobox domain-containing protein): enables, IPI with unc-37 PMID:20431118
- lsy-22 (STI1 domain-containing protein): enables, IPI with unc-37 PMID:20431118
- cbp-1 (Protein cbp-1): enables, IEA
- wrm-1 (Armadillo repeat-containing protein wrm-1): enables, IPI with pop-1 PMID:11560894
- nipi-3 (Protein nipi-3): enables, IPI with cebp-1 PMID:27927209

Further genes annotated to more specific terms (53):
- aha-1 (Aryl hydrocarbon receptor nuclear translocator homolog)
- ahr-1 (Aryl hydrocarbon receptor protein 1)
- crtc-1 (CREB-regulated transcription coactivator 1 homolog)
- daf-8 (Smad protein daf-8)
- dpl-1 (Transcription factor dpl-1)
- efl-1 (E2F/DP family winged-helix DNA-binding domain-containing protein)
- egl-27 (Egg-laying defective protein 27;GATA-type domain-containing protein)
- egl-44 (TEA domain-containing protein;Transcription enhancer factor-like protein egl-44)
- egl-46 (Transcription factor egl-46)
- egl-5 (Homeobox protein egl-5)
- elt-3 (Transcription factor elt-3)
- F21A9.2 (C2H2-type domain-containing protein)
- fos-1 (Transcription factor fos-1)
- gei-17 (E3 SUMO-protein ligase gei-17)
- glp-1 (glp-1/Notch intracellular domain)
- hda-1 (Histone deacetylase 1)
- hda-4 (Histone deacetylase 4)
- hel-1 (Spliceosome RNA helicase DDX39B homolog)
- hif-1 (Hypoxia-inducible factor 1;PAS domain-containing protein)
- hlh-15 (Helix-loop-helix protein 15)
- hlh-2 (Helix-loop-helix protein hlh-2)
- hlh-4 (Helix-loop-helix protein 4)
- hmp-2 (Armadillo/beta-catenin-like repeat protein;Beta-catenin-like protein hmp-2)
- hsp-4 (Endoplasmic reticulum chaperone BiP homolog;Heat shock 70 kDa protein D)
- hsp-60 (Chaperonin homolog Hsp-60, mitochondrial;Heat shock protein 60)
- hsp-90 (Heat shock protein 90)
- jnk-1 (Stress-activated protein kinase jnk-1)
- jun-1 (BZIP domain-containing protein;Transcription factor jun-1)
- kgb-1 (GLH-binding kinase 1)
- let-418 (Protein let-418)
- let-756 (Protein let-756)
- lin-42 (PAS domain-containing protein;Period protein homolog lin-42)
- math-33 (Ubiquitin carboxyl-terminal hydrolase 7)
- mdt-15 (Mediator of RNA polymerase II transcription subunit 15)
- mec-3 (Mechanosensory protein 3)
- nap-1 (Nucleosome assembly protein 1-like 1)
- nhr-6 (Nuclear hormone receptor family member nhr-6)
- pmk-1 (Mitogen-activated protein kinase pmk-1)
- pop-1 (Protein pop-1)
- rad-54.L2 (Helicase ARIP4;Helicase ATP-binding domain-containing protein)
- sir-2.4 (NAD-dependent protein deacetylase sir-2.4)
- snf-12 (Sodium-dependent transporter snf-12)
- swsn-2.2 (SWI/SNF chromatin-remodeling accessory subunit 2)
- swsn-3 (HMG box domain-containing protein)
- sys-1 (Beta-catenin homolog sys-1)
- T24G10.2 (DM2 domain-containing protein)
- ubc-9 (SUMO-conjugating enzyme UBC9)
- ulp-4 (Ubiquitin-like protease 4)
- unc-37 (Transcription factor unc-37)
- unc-86 (Transcription factor unc-86)
- wdr-23 (DDB1- and CUL4-associated factor 11 homolog)
- wdr-5.1 (WD repeat-containing protein wdr-5.1)
- yap-1 (Yes-associated protein homolog 1)
